GO term: T cell costimulation
Species: Macaca mulatta
Database: Gene Ontology annotations
Description: The process of providing, via surface-bound receptor-ligand pairs, a second, antigen-independent, signal in addition to that provided by the T cell receptor to augment T cell activation.
Identifier: GO:0031295
Synonyms: T cell co-stimulation; T lymphocyte costimulation; T-cell co-stimulation; T-cell costimulation; T-lymphocyte costimulation
Parent terms: is a lymphocyte costimulation; is a positive regulation of T cell activation
Child terms with annotated genes: CD4-positive, alpha-beta T cell costimulation (1)
Aspect: biological process
Evidence codes: IBA biological aspect of ancestor; IEA electronic annotation

Genes annotated directly (1):
- ICOS (inducible T cell costimulator): involved in, IEA; IBA

Genes annotated directly: involved in, IEA (17):
PTPN6, VAV1, TNFRSF14, FGR, CARD11, PTPN11, DPP4, B7, SRC, CD80, FYN, CD160, TMIGD2, YES1, TNFSF14, HHLA2, CD274

Genes annotated directly: involved in, IBA (4):
CD5, CD28, LOC114675520, TNFRSF13C

Further genes annotated to more specific terms (1):
- CD81 (CD81 molecule)
